Set: Apoptosis
Species: Drosophila melanogaster
Database: FlyEnrichr library KEGG 2019
Set type: genes taking part in a curated pathway

Genes (65):
- Septin4 (Septin 4)
- Parp1 (Poly-(ADP-ribose) polymerase 1)
- wgn (wengen)
- Egfr (Epidermal growth factor receptor)
- hep (hemipterous)
- sav (salvador)
- Strica (Ser/Thr-rich caspase)
- betaNACtes2 (Nascent-associated complex beta-subunit-like, testis 2)
- EcR (Ecdysone receptor)
- kay (kayak)
- puc (puckered)
- Cyt-c-d (Cytochrome c distal)
- fzo (fuzzy onions)
- Marf (Mitochondrial assembly regulatory factor)
- egr (eiger)
- ban
- Eip93F (Ecdysone-induced protein 93F)
- Takl1 (Tak1-like 1)
- Diap2 (Death-associated inhibitor of apoptosis 2)
- Tab2 (TAK1-associated binding protein 2)
- Bruce (BIR repeat containing ubiquitin-conjugating enzyme)
- Debcl (Death executioner Bcl-2)
- Lam (Lamin)
- Dredd (Death related ced-3/Nedd2-like caspase)
- PEK (pancreatic eIF-2alpha kinase)
- Dark (Death-associated APAF1-related killer)
- p53 (p53)
- tefu (telomere fusion)
- usp (ultraspiracle)
- Drice (Death related ICE-like caspase)
- Miro (Mitochondrial Rho)
- Jra (Jun-related antigen)
- Takl2 (Tak1-like 2)
- Cyt-c-p (Cytochrome c proximal)
- crc (cryptocephal)
- hpo (hippo)
- Diap1 (Death-associated inhibitor of apoptosis 1)
- Tak1 (TGF-beta activated kinase 1)
- bsk (basket)
- bic (bicaudal)
- wts (warts)
- Dcp-1 (Death caspase-1)
- AIF (Apoptosis inducing factor)
- hid (head involution defective)
- Raf (Raf oncogene)
- Drp1 (Dynamin related protein 1)
- rpr (reaper)
- Ask1 (Apoptotic signal-regulating kinase 1)
- LamC (Lamin C)
- HtrA2 (HTRA2-related serine protease)
- grim (grim)
- br (broad)
- rl (rolled)
- Det (Deterin)
- Traf4 (TNF-receptor-associated factor 4)
- betaNACtes1 (Nascent-associated complex beta-subunit-like, testis 1)
- Prx4 (Peroxiredoxin 4)
- mei-41 (meiotic 41)
- Decay (Death executioner caspase related to Apopain/Yama)
- Buffy (buffy)
- skl (sickle)
- Tspo (Translocator protein)
- Dronc (Death regulator Nedd2-like caspase)
- Fadd (Fas-associated death domain)
- Traf6 (TNF-receptor-associated factor 6)
